Set: regulation of muscle contraction
Species: Homo sapiens
Database: Harmonizome dataset GO Biological Process Annotations 2025
Description: Any process that modulates the frequency, rate or extent of muscle contraction. (Gene Ontology, GO_0006937)
Link: http://amigo.geneontology.org/amigo/term/GO:0006937
Set type: biological process
Association: gene-biological process associations from curated gene annotations
Measurement: association by literature curation

Genes (31):
ATP1A2 ATP2A1 CACNA1C CACNA1S CACNB1 CACNB2 CACNG1 CAV1 CHRM2 CHRM3 CHRNA3 CNN1 DAPK3 ENO1 KCNA1 KCNB2 MYBPC3 MYBPH MYL2 MYL3 MYL5 MYL9 MYLK2 NMUR2 PPP1R12B
TNNC2 TNNI1 TNNI3 TNNT1 TNNT3 TPM1
